# E2F5 (E2F transcription factor 5)

Organism: Homo sapiens
Source: ChEA3 tissue library, other lower GI
Content: genes co-expressed with the factor in samples of this tissue

Co-expressed genes (300):
ALG10B, ZNF780B, ZNF107, ZNF441, TRIM33, BCLAF1, ZNF33A, CHML, SCAF11, TASOR, CASD1, CBR4, CARF, SFPQ, THOC1, MTX3, UBA6, EFCAB7, TAS2R20, INTS2, MYSM1, ZBTB11, SNX14, SMAD4, G2E3,
PTPN4, MARCHF7, PCNX4, NHLRC2, TIA1, N4BP2L2, CLK4, ZNF736, SMARCAD1, PTAR1, KLHL28, ZNF709, ZMYM2, GEN1, CPSF6, ZDHHC17, RBM26, XPO1, ZFYVE16, RNF138, ANGEL2, CEP85L, DCAF17, MBTD1, RBAK,
TAS2R14, MSL2, ZNF443, SMC6, GPBP1, TRIM23, SOCS4, MATR3, OXR1, ZNF207, SENP6, ZNF354C, ZNF24, HAUS6, HNRNPU, NKTR, ZBTB41, SCFD1, ICE2, SUV39H2, CAPN7, PAXBP1, ZNF117, ZBTB44, DMTF1,
SLC25A40, TENT2, AEBP2, PUS7L, TIGD7, UBE3A, DDHD2, ZFAND4, NSD3, DNAJB14, ANKRD61, KTN1, MRPL42, PPIP5K2, GNPDA2, PAN3, KANSL1L, RFX3, DDX17, USP33, ZKSCAN1, CDH12P2, VPS54, ZNF493, ZNF37BP,
TMED8, RPRD1A, HECTD2, ZNF17, MIB1, ASB4, SF3B1, ZBTB1, POT1, ZFP62, DZIP3, PCMTD1, FBXO3, ZNF12, LEMD3, PTBP2, G3BP1, POLI, LRRC40, YTHDC2, TUBE1, MAP3K1, PDE6C, CCNT1, TRAPPC13,
ZMYM1, ZNF75D, GABPA, EIF4E, ZNF680, MAP4K3, IFT80, ZBTB33, ATF2, ZDHHC21, FAM76B, AACSP1, ZNF654, FNBP1L, ZNF248, LTN1, ZNF510, RANBP2, HP1BP3, MANEA, SRSF10, FBXO11, STAG2, MFN1, NUFIP2,
CHIC1, ZNF638, RCOR3, DGKH, PAPOLA, RP3-382I10.7, PAPOLG, PPM1L, TOP2B, SLC25A36, SP3, SYNCRIP, ZNF721, LECT2, HACE1, CCNJ, GPR180, FMR1, POLE2, ZNF146, DCUN1D1, TMEM106B, CEP43, MRE11, WDR36,
ZNF655, ELMOD2, INTS6L, ZNF33B, AC007000.10, ZNF84, LATS1, RANBP6, ETAA1, NUP54, ZNF780A, FUBP1, SP4, ZNF678, NAA25, TMEM123, ZMYM6, CHORDC1, DHX36, DDX6, IPO11, RCHY1, PIGN, MYEF2, PPM1A,
GXYLT1, ZBED8, TOGARAM1, AGPS, BRWD3, TLK1, CCNC, ZNF770, UBA5, ZNF300, RBM12B, EFCAB13, CCDC14, NEDD1, TCAIM, ZNF624, SPAST, CHD1, SMARCA5, TRNT1, TMEM168, MAP3K2, ZNF708, ZFP28, EPM2AIP1,
ZFP1, CARNMT1, PHC3, DNM1L, GGNBP1, RUFY2, PHF6, BRAF, NUP58, CMTR2, ZNF254, TRAPPC6B, CERT1, DHX15, FEZ2, ZNF184, AGL, ZNF326, ATR, ZNF181, PIK3C2A, BNIP3P26, TRUB1, SLC35A5, MIS12,
MON2, ORC2, WFDC11, ALG6, FAR1, CRYZP1, FAM13B, RBM27, DPY19L2P1, ZMYM5, AKAP11, APPL1, RC3H1, ZNF420, EED, ZNF41, ABCA11P, RMP64, RPE, CCNT2, MAP3K7, NAA30, AC026348.1, CBFB, ZBTB26,
TMTC3, ZC3H11A, RASA2, KLHL7, GTPBP10, PRPF39, ADAM22, LARP4, USP37, STAM2, ZNRF2, CEP95, ZRANB2, CEP120, AC008914.1, DCUN1D4, CACUL1, DPY19L3, DCLRE1A, MFAP3, SNX13, DNA2, WDR5B, BIRC2, SMAD5
